Organism: Homo sapiens
Source: RegNetwork

Targets (12):
RXRA, KAT2B, GTF2B, KRAS, KLK3, HRAS, TFF1, ATXN2, RNF14, NRAS, PPARG, AR

Regulator: NCOA4 (nuclear receptor coactivator 4)
